Organism: Homo sapiens
Source: miEAA, HMDD precursor

microRNAs (5):
- hsa-mir-7161
- hsa-mir-210
- hsa-mir-6508
- hsa-let-7g
- hsa-mir-4306

microRNA set: Carcinoma, Head And Neck
